Organism: Canis lupus familiaris
Source: Gene Ontology annotations
Aspect: biological process
Evidence codes: IEA electronic annotation

Genes annotated directly (1):
- EGLN1 (egl-9 family hypoxia inducible factor 1): involved in, IEA

GO term: regulation protein catabolic process at postsynapse
Any process that modulates the frequency, rate or extent of the chemical reactions and pathways resulting in the breakdown of a protein at the postsynapse.
Identifier: GO:0140252
Parent terms: is a regulation protein catabolic process at synapse
